Organism: Gallus gallus
Source: miEAA, miRBase Seed family mature

microRNAs (1):
gga-miR-1771

microRNA set: UCCAAGG
